Organism: Homo sapiens
Source: miEAA, NPInter precursor

microRNAs (7):
hsa-mir-98 hsa-mir-320a hsa-mir-196a-2 hsa-mir-148a hsa-mir-107 hsa-mir-148b hsa-mir-6838

microRNA set: PPP4C
